Organism: Homo sapiens
Source: miEAA, miRWalk GO mature

microRNAs (6):
hsa-miR-124-3p, hsa-miR-148b-3p, hsa-miR-196a-5p, hsa-miR-29c-3p, hsa-miR-32-5p, hsa-miR-340-5p

microRNA set: GO2000171 negative regulation of dendrite development
